Organism: Homo sapiens
Source: Human Phenotype Ontology gene annotations

Genes with this phenotype in their diseases (189):
- AARS1: Non-specific early-onset epileptic encephalopathy (ORPHA:442835, occasional); leukoencephalopathy, hereditary diffuse, with spheroids 2 (OMIM:619661, 2/2)
- AASS: Saccharopinuria (ORPHA:3124, occasional)
- ABCD1: X-linked cerebral adrenoleukodystrophy (ORPHA:139396, very frequent); adrenoleukodystrophy (OMIM:300100)
- ACTB: Developmental malformations-deafness-dystonia syndrome (ORPHA:79107, very frequent)
- ACTL6B: Non-specific early-onset epileptic encephalopathy (ORPHA:442835, occasional)
- ADA2: Sneddon syndrome (ORPHA:820, frequent); Sneddon syndrome (OMIM:182410)
- AGK: Sengers syndrome (OMIM:212350, 1/2)
- AMACR: Congenital bile acid synthesis defect type 4 (ORPHA:79095, occasional)
- AP3B2: Non-specific early-onset epileptic encephalopathy (ORPHA:442835, occasional)
- AP5Z1: hereditary spastic paraplegia 48 (OMIM:613647)
- APP (amyloid beta precursor protein): ABeta amyloidosis, Italian type (ORPHA:324713, frequent); ABeta amyloidosis, Dutch type (ORPHA:100006, very frequent)
- APTX: ataxia, early-onset, with oculomotor apraxia and hypoalbuminemia (OMIM:208920, occasional)
- AQP4: Megalencephalic leukoencephalopathy with subcortical cysts (ORPHA:2478, frequent)
- ARHGEF15: brain small vessel disease 5 with osteoporosis (OMIM:621331, 1/1)
- ARSA: metachromatic leukodystrophy, juvenile form (OMIM:250100)
- ASAH1: Spinal muscular atrophy-progressive myoclonic epilepsy syndrome (ORPHA:2590, occasional)
- ATP13A2: Kufor-Rakeb syndrome (ORPHA:306674, occasional); autosomal recessive spastic paraplegia type 78 (OMIM:617225, 1/1)
- ATP1A2: Non-specific early-onset epileptic encephalopathy (ORPHA:442835, occasional)
- ATP1A3: alternating hemiplegia of childhood 2 (OMIM:614820); Non-specific early-onset epileptic encephalopathy (ORPHA:442835, occasional)
- ATP6V1A: Non-specific early-onset epileptic encephalopathy (ORPHA:442835, occasional)
- ATXN7: spinocerebellar ataxia 7 (OMIM:164500, occasional); Spinocerebellar ataxia type 7 (ORPHA:94147, frequent)
- BSCL2: severe neurodegenerative syndrome with lipodystrophy (OMIM:615924)
- C19orf12: neurodegeneration with brain iron accumulation 4 (OMIM:614298)
- CACNA1A: Lennox-Gastaut syndrome (ORPHA:2382, frequent); Non-specific early-onset epileptic encephalopathy (ORPHA:442835, occasional)
- CACNA1B: Non-specific early-onset epileptic encephalopathy (ORPHA:442835, occasional)
- CACNA2D1: Non-specific early-onset epileptic encephalopathy (ORPHA:442835, occasional)
- CARS2: combined oxidative phosphorylation defect type 27 (OMIM:616672, 2/2)
- CDK19: Non-specific early-onset epileptic encephalopathy (ORPHA:442835, occasional)
- CELF2: Non-specific early-onset epileptic encephalopathy (ORPHA:442835, occasional)
- CHD2: Lennox-Gastaut syndrome (ORPHA:2382, frequent)
- CHMP2B: Behavioral variant of frontotemporal dementia (ORPHA:275864, very frequent); Progressive non-fluent aphasia (ORPHA:100070, very frequent)
- CLN6: ceroid lipofuscinosis, neuronal, 6B (Kufs type) (OMIM:204300, 14/14)
- CLN8: neuronal ceroid lipofuscinosis 8 northern epilepsy variant (OMIM:610003)
- CLTC: Non-specific early-onset epileptic encephalopathy (ORPHA:442835, occasional)
- CNKSR2: Non-specific early-onset epileptic encephalopathy (ORPHA:442835, occasional)
- CNTNAP2: CNTNAP2-related developmental and epileptic encephalopathy (ORPHA:163681, frequent)
- COASY: neurodegeneration with brain iron accumulation 6 (OMIM:615643)
- COX6B1: mitochondrial complex IV deficiency, nuclear type 7 (OMIM:619051, 2/2)
- CPLX1: Myoclonic epilepsy of infancy (ORPHA:86909, frequent)
- CSF1R: brain abnormalities, neurodegeneration, and dysosteosclerosis (OMIM:618476); leukoencephalopathy, diffuse hereditary, with spheroids 1 (OMIM:221820)
- CST3: autosomal dominant adult-onset leukodystrophy without amyloid angiopathy (OMIM:621214, 11/16)
- CSTB: Unverricht-Lundborg syndrome (OMIM:254800, 4/10)
- CTC1: cerebroretinal microangiopathy with calcifications and cysts 1 (OMIM:612199)
- CTSA: brain small vessel disease 6 with leukoencephalopathy (OMIM:621394, 2/2)
- CTSD: neuronal ceroid lipofuscinosis 10 (OMIM:610127, 6/6)
- CTSF: neuronal ceroid lipofuscinosis 13 (OMIM:615362, 4/4)
- CUX2: Lennox-Gastaut syndrome (ORPHA:2382, frequent)
- CYFIP2: Non-specific early-onset epileptic encephalopathy (ORPHA:442835, occasional)
- DALRD3: Non-specific early-onset epileptic encephalopathy (ORPHA:442835, occasional)
- DARS2: Leukoencephalopathy with brain stem and spinal cord involvement-high lactate syndrome (ORPHA:137898, occasional)
- DCAF17: Woodhouse-Sakati syndrome (ORPHA:3464, very frequent)
- DEPDC5: Non-specific early-onset epileptic encephalopathy (ORPHA:442835, occasional)
- DHDDS: Non-specific early-onset epileptic encephalopathy (ORPHA:442835, occasional)
- DNAJC13: Hereditary late-onset Parkinson disease (ORPHA:411602, occasional)
- DNM1: Lennox-Gastaut syndrome (ORPHA:2382, frequent); Non-specific early-onset epileptic encephalopathy (ORPHA:442835, occasional)
- DNMT1 (DNA methyltransferase 1): Autosomal dominant cerebellar ataxia-deafness-narcolepsy syndrome (ORPHA:314404, occasional)
- EEF1A2: Non-specific early-onset epileptic encephalopathy (ORPHA:442835, occasional)
- EIF4G1: Hereditary late-onset Parkinson disease (ORPHA:411602, occasional)
- EPG5: neurodevelopmental disorder with parkinsonism or other movement abnormalities (OMIM:621506, 2/4)
- EPM2A: Lafora disease (ORPHA:501, frequent)
- ERCC2: xeroderma pigmentosum group D (OMIM:278730)
- ERCC6: De Sanctis-Cacchione syndrome (OMIM:278800, 2/2)
- FA2H: Fatty acid hydroxylase-associated neurodegeneration (ORPHA:329308, very frequent); hereditary spastic paraplegia 35 (OMIM:612319); Autosomal recessive spastic paraplegia type 35 (ORPHA:171629, frequent)
- FBXO28: Non-specific early-onset epileptic encephalopathy (ORPHA:442835, occasional)
- FGF12: Non-specific early-onset epileptic encephalopathy (ORPHA:442835, occasional)
- FMR1: fragile X-associated tremor/ataxia syndrome (OMIM:300623, 5/5)
- FOXG1 (forkhead box G1): Non-specific early-onset epileptic encephalopathy (ORPHA:442835, occasional)
- FTH1: neurodegeneration with brain iron accumulation 9 (OMIM:620669, 2/3)
- FUCA1 (alpha-L-fucosidase 1): fucosidosis (OMIM:230000, 3/3)
- FZR1: Non-specific early-onset epileptic encephalopathy (ORPHA:442835, occasional)
- GABBR2: Non-specific early-onset epileptic encephalopathy (ORPHA:442835, occasional)
- GABRA2: Non-specific early-onset epileptic encephalopathy (ORPHA:442835, occasional)
- GABRA5: Non-specific early-onset epileptic encephalopathy (ORPHA:442835, occasional)
- GABRB2: Non-specific early-onset epileptic encephalopathy (ORPHA:442835, occasional)
- GABRB3: Lennox-Gastaut syndrome (ORPHA:2382, frequent)
- GABRG2: Non-specific early-onset epileptic encephalopathy (ORPHA:442835, occasional)
- GALC: Late-infantile/juvenile Krabbe disease (ORPHA:206443, frequent); Adult Krabbe disease (ORPHA:206448, occasional); Infantile Krabbe disease (ORPHA:206436, very frequent)
- GALT: Classic galactosemia (ORPHA:79239, frequent)
- GBA1: Hereditary late-onset Parkinson disease (ORPHA:411602, occasional)
- GBA2: hereditary spastic paraplegia 46 (OMIM:614409)
- GDAP2: spinocerebellar ataxia, autosomal recessive 27 (OMIM:618369, 1/2)
- GIGYF2: Hereditary late-onset Parkinson disease (ORPHA:411602, occasional)
- GNAS: ACTH-independent macronodular adrenal hyperplasia 1 (OMIM:219080)
- GOSR2: muscular dystrophy, congenital, with or without seizures (OMIM:620166, 1/2)
- GPRC5B (G protein-coupled receptor class C group 5 member B): Megalencephalic leukoencephalopathy with subcortical cysts (ORPHA:2478, frequent)
- GRIN2D: Non-specific early-onset epileptic encephalopathy (ORPHA:442835, occasional)
- GRN: neuronal ceroid lipofuscinosis 11 (OMIM:614706, 1/2); Behavioral variant of frontotemporal dementia (ORPHA:275864, very frequent); Progressive non-fluent aphasia (ORPHA:100070, very frequent)
- HCN1: Non-specific early-onset epileptic encephalopathy (ORPHA:442835, occasional)
- HEPACAM: megalencephalic leukoencephalopathy with subcortical cysts 2A (OMIM:613925, 9/10); Megalencephalic leukoencephalopathy with subcortical cysts (ORPHA:2478, frequent)
- HEXB: Sandhoff disease, adult form (ORPHA:309169, frequent)
- HMBS: Acute intermittent porphyria (ORPHA:79276, frequent)
- HTRA1: Cerebral autosomal recessive arteriopathy-subcortical infarcts-leukoencephalopathy (ORPHA:199354, occasional); cerebral arteriopathy, autosomal dominant, with subcortical infarcts and leukoencephalopathy, type 2 (OMIM:616779)
- HTT: Huntington disease (ORPHA:399, very frequent)
- JAM2 (junctional adhesion molecule 2): basal ganglia calcification, idiopathic, 1 (OMIM:213600); basal ganglia calcification, idiopathic, 8, autosomal recessive (OMIM:618824, 4/6)
- KARS1 (lysyl-tRNA synthetase 1): DEAFNESS, CONGENITAL, AND ADULT-ONSET PROGRESSIVE LEUKOENCEPHALOPATHY (OMIM:619196, 1/1)
- KCNA2: Non-specific early-onset epileptic encephalopathy (ORPHA:442835, occasional)
- KCNB1: Non-specific early-onset epileptic encephalopathy (ORPHA:442835, occasional)
- KCNC1: progressive myoclonic epilepsy type 7 (OMIM:616187, 9/15)
- KCNC2: Non-specific early-onset epileptic encephalopathy (ORPHA:442835, occasional)
- KCNH5: Non-specific early-onset epileptic encephalopathy (ORPHA:442835, occasional)
- KCNQ2: Self-limited neonatal/infantile epilepsy (ORPHA:140927, very rare)
- L1CAM: X-linked complicated spastic paraplegia type 1 (ORPHA:306617, occasional)
- LIG3 (DNA ligase 3): mitochondrial DNA depletion syndrome 20 (mngie type) (OMIM:619780, 2/7)
- LRRK2: Hereditary late-onset Parkinson disease (ORPHA:411602, occasional)
- MAP2K1: Langerhans cell histiocytosis (ORPHA:389, occasional)
- MAPK10: Lennox-Gastaut syndrome (ORPHA:2382, frequent)
- MAPT (microtubule associated protein tau): Progressive supranuclear palsy-predominant parkinsonism syndrome (ORPHA:240085, frequent); Classic progressive supranuclear palsy syndrome (ORPHA:240071, very frequent); Progressive supranuclear palsy-progressive non-fluent aphasia syndrome (ORPHA:240112, frequent); 3 more
- MBTPS2: Ichthyosis follicularis-alopecia-photophobia syndrome (ORPHA:2273, frequent)
- MDGA2: Non-specific early-onset epileptic encephalopathy (ORPHA:442835, occasional)
- MFN2: Charcot-Marie-Tooth disease type 2A2 (OMIM:609260, occasional)
- MFSD8: neuronal ceroid lipofuscinosis 7 (OMIM:610951)
- MLC1: Megalencephalic leukoencephalopathy with subcortical cysts (ORPHA:2478, frequent)
- MMACHC (metabolism of cobalamin associated C): Methylmalonic acidemia with homocystinuria, type cblC (ORPHA:79282, occasional)
- MT-TK: Mitochondrial DNA-related cardiomyopathy and hearing loss (ORPHA:1349, frequent)
- MTHFR: Homocystinuria due to methylene tetrahydrofolate reductase deficiency (ORPHA:395, frequent)
- MYORG: basal ganglia calcification, idiopathic, 1 (OMIM:213600); basal ganglia calcification, idiopathic, 7, autosomal recessive (OMIM:618317, 3/13)
- NAA60: basal ganglia calcification, idiopathic, 1 (OMIM:213600)
- NBN: Nijmegen breakage syndrome (ORPHA:647, very frequent)
- NECAP1: Non-specific early-onset epileptic encephalopathy (ORPHA:442835, occasional)
- NHLRC1: Lafora disease (ORPHA:501, frequent)
- NRAS: Langerhans cell histiocytosis (ORPHA:389, occasional); Neurocutaneous Melanosis (OMIM:249400)
- NTRK2: Non-specific early-onset epileptic encephalopathy (ORPHA:442835, occasional)
- NUS1: Non-specific early-onset epileptic encephalopathy (ORPHA:442835, occasional)
- PACS2: Non-specific early-onset epileptic encephalopathy (ORPHA:442835, occasional)
- PANK2: pantothenate kinase-associated neurodegeneration (OMIM:234200, 25/68)
- PARS2 (prolyl-tRNA synthetase 2, mitochondrial): Non-specific early-onset epileptic encephalopathy (ORPHA:442835, occasional)
- PDE10A: striatal degeneration, autosomal dominant 2 (OMIM:616922)
- PDE11A: pigmented nodular adrenocortical disease, primary, 2 (OMIM:610475)
- PDGFB (platelet derived growth factor subunit B): basal ganglia calcification, idiopathic, 1 (OMIM:213600)
- PDGFRB: basal ganglia calcification, idiopathic, 1 (OMIM:213600)
- PLA2G6: PLA2G6-related neurodegeneration, infantile-onset (ORPHA:35069, frequent); autosomal recessive Parkinson disease 14 (OMIM:612953, 2/2); neurodegeneration with brain iron accumulation 2B (OMIM:610217)
- PLP1: Pelizaeus-Merzbacher disease in female carriers (ORPHA:280229, occasional); Pelizaeus-Merzbacher spectrum disorder (OMIM:312080, 1/1)
- POLR3K: leukodystrophy, hypomyelinating, 21 (OMIM:619310, 1/1)
- PPP3CA: Non-specific early-onset epileptic encephalopathy (ORPHA:442835, occasional)
- PRDM8: PRDM8-related progressive myoclonus epilepsy (ORPHA:324290, occasional)
- PRKAR1A: pigmented nodular adrenocortical disease, primary, 1 (OMIM:610489)
- PRKCG: spinocerebellar ataxia type 14 (OMIM:605361)
- PRNP: kuru (OMIM:245300); Gerstmann-Straussler-Scheinker syndrome (ORPHA:356, frequent)
- PSAP: metachromatic leukodystrophy due to saposin B deficiency (OMIM:249900); Infantile Krabbe disease (ORPHA:206436, very frequent)
- PSEN1: Behavioral variant of frontotemporal dementia (ORPHA:275864, very frequent); Progressive non-fluent aphasia (ORPHA:100070, very frequent)
- ROGDI: Amelocerebrohypohidrotic syndrome (ORPHA:1946, very frequent)
- RPS6KC1: neurodevelopmental disorder with spasticity, thin corpus callosum, and decreased brain white matter (OMIM:621460, 1/1)
- RRP12: Idiopathic Basal Ganglia Calcification 11 (OMIM:621452, 1/2)
- SCN1A: developmental and epileptic encephalopathy, 6A (OMIM:607208); Lennox-Gastaut syndrome (ORPHA:2382, frequent); Non-specific early-onset epileptic encephalopathy (ORPHA:442835, occasional)
- SCN2A: Self-limited neonatal/infantile epilepsy (ORPHA:140927, very rare)
- SCN3A: Non-specific early-onset epileptic encephalopathy (ORPHA:442835, occasional)
- SCN8A: Myoclonic epilepsy of infancy (ORPHA:86909, frequent); Non-specific early-onset epileptic encephalopathy (ORPHA:442835, occasional)
- SGPL1 (sphingosine-1-phosphate lyase 1): nephrotic syndrome 14 (OMIM:617575)
- SLC13A5: Non-specific early-onset epileptic encephalopathy (ORPHA:442835, occasional); Amelocerebrohypohidrotic syndrome (ORPHA:1946, very frequent)
- SLC1A2: Non-specific early-onset epileptic encephalopathy (ORPHA:442835, occasional)
- SLC20A2: basal ganglia calcification, idiopathic, 1 (OMIM:213600)
- SLC2A3: Huntington disease (ORPHA:399, very frequent)
- SLC38A3: Non-specific early-onset epileptic encephalopathy (ORPHA:442835, occasional)
- SLC44A1: neurodegeneration, childhood-onset, with ataxia, tremor, optic atrophy, and cognitive decline (OMIM:618868, 4/5)
- SLC7A6OS (solute carrier family 7 member 6 opposite strand): epilepsy, progressive myoclonic, 12 (OMIM:619191, 3/6)
- SLC9A6 (solute carrier family 9 member A6): X-linked female-restricted neurodegenerative disorder with Parkinsonism and cognitive impairment (OMIM:301142, 1/2)
- SMPD1: Chronic neurovisceral acid sphingomyelinase deficiency (ORPHA:618891, frequent)
- SNCA: Hereditary late-onset Parkinson disease (ORPHA:411602, occasional); autosomal dominant Parkinson disease 1 (OMIM:168601)
- SNORD118: leukoencephalopathy with calcifications and cysts (OMIM:614561, 8/40); Leukoencephalopathy with calcifications and cysts (ORPHA:542310, frequent)
- SPG11: Autosomal recessive spastic paraplegia type 11 (ORPHA:2822, very frequent); hereditary spastic paraplegia 11 (OMIM:604360)
- SPG21: Autosomal recessive spastic paraplegia type 21 (ORPHA:101001, frequent)
- SQSTM1: neurodegeneration with ataxia, dystonia, and gaze palsy, childhood-onset (OMIM:617145, 8/9); Behavioral variant of frontotemporal dementia (ORPHA:275864, very frequent)
- STUB1: spinocerebellar ataxia 48 (OMIM:618093, 8/8)
- SYNGAP1 (synaptic Ras GTPase activating protein 1): Non-specific early-onset epileptic encephalopathy (ORPHA:442835, occasional)
- SYNJ1: early-onset Parkinson disease 20 (OMIM:615530, 1/2); Non-specific early-onset epileptic encephalopathy (ORPHA:442835, occasional)
- SZT2: Non-specific early-onset epileptic encephalopathy (ORPHA:442835, occasional)
- TBC1D24: Myoclonic epilepsy of infancy (ORPHA:86909, frequent)
- TBK1: encephalopathy, acute, infection-induced (herpes-specific), susceptibility to, 8 (OMIM:617900)
- TBP: Spinocerebellar ataxia type 17 (ORPHA:98759, frequent)
- TIMM8A: deafness dystonia syndrome (OMIM:304700); Mohr-Tranebjaerg syndrome (ORPHA:52368, frequent)
- TLR3: immunodeficiency 83, susceptibility to viral infections (OMIM:613002, very rare)
- TMEM106B: Behavioral variant of frontotemporal dementia (ORPHA:275864, very frequent); Progressive non-fluent aphasia (ORPHA:100070, very frequent)
- TMEM240: spinocerebellar ataxia type 21 (OMIM:607454, 3/5)
- TRAK1: Non-specific early-onset epileptic encephalopathy (ORPHA:442835, occasional)
- TREM2: Behavioral variant of frontotemporal dementia (ORPHA:275864, very frequent); Progressive non-fluent aphasia (ORPHA:100070, very frequent)
- TSPOAP1: dystonia 22, adult-onset (OMIM:620456, 3/3); dystonia 22, juvenile-onset (OMIM:620453, 3/3)
- TTPA: Ataxia with vitamin E deficiency (ORPHA:96, occasional)
- UBA5: Non-specific early-onset epileptic encephalopathy (ORPHA:442835, occasional)
- UBAP1: spastic paraplegia 80, autosomal dominant (OMIM:618418, 7/30)
- UBTF: childhood-onset motor and cognitive regression syndrome with extrapyramidal movement disorder (OMIM:617672)
- UFSP2: Non-specific early-onset epileptic encephalopathy (ORPHA:442835, occasional)
- VCP (valosin containing protein): Behavioral variant of frontotemporal dementia (ORPHA:275864, very frequent); Progressive non-fluent aphasia (ORPHA:100070, very frequent)
- VPS13A: Choreoacanthocytosis (ORPHA:2388, occasional)
- VPS13C: autosomal recessive early-onset Parkinson disease 23 (OMIM:616840, 3/3)
- VPS35: Hereditary late-onset Parkinson disease (ORPHA:411602, occasional)
- WDR45 (WD repeat domain 45): neurodegeneration with brain iron accumulation 5 (OMIM:300894, 5/5)
- XPA: xeroderma pigmentosum group A (OMIM:278700, 1/1)
- XPR1: basal ganglia calcification, idiopathic, 1 (OMIM:213600)
- YWHAG (tyrosine 3-monooxygenase/tryptophan 5-monooxygenase activation protein gamma): Non-specific early-onset epileptic encephalopathy (ORPHA:442835, occasional)

Genes in whose patients this phenotype was looked for and not seen (4):
- DNM1L : encephalopathy, lethal, due to defective mitochondrial peroxisomal fission 1 (OMIM:614388, 0/1)
- KIF1C (kinesin family member 1C): spastic ataxia 2 (OMIM:611302, 0/7)
- SCARB2 : action myoclonus-renal failure syndrome (OMIM:254900, 0/2)
- SMPD1 : Niemann-Pick disease type B (OMIM:607616, 0/15)

Further genes annotated to more specific terms (209):
AARS2 ABAT ABCB7 ADH1C ALDH18A1 ALDH3A2 ANG ANXA11 APOE APOL2 ATN1 ATP6V0A2 ATP6V1E1 ATP7B ATRX ATXN10 ATXN2 ATXN3 ATXN8OS AUH BRAF C9orf72 CBLIF CCNF CDH23
CERS1 CFAP410 CFAP43 CHCHD10 CHI3L1 CISD2 CLN3 CLN5 CMPK2 COG2 COL4A1 CP CPT1C CREBBP CTNS CUBN CYC1 CYLD CYP27A1 DAO DAOA DCTN1 DGUOK DISC2 DLAT
DNAJC5 DNAJC6 DNM1L DRD3 EIF2B5 EP300 ERBB4 ERCC4 ERCC8 FBXO7 FIG4 FTL FUS GALK1 GBE1 GCDH GCH1 GLB1 GLE1 GLT8D1 GM2A GRIN2A HEXA HGSNAT HIBCH
HLA-DQB1 HNF4A HNRNPA1 HNRNPA2B1 HSD17B10 HTR2A HTRA2 IARS2 IDUA IRF6 ITM2B JPH3 KCNQ3 KCTD7 KMT2A LMNB1 LRP12 LRPPRC LYST MATR3 MCOLN1 MECP2 MICOS13 MME MPO
MT-ATP6 MT-ATP8 MT-CO1 MT-CO2 MT-CO3 MT-CYB MT-ND1 MT-ND4 MT-ND5 MT-ND6 MT-TC MT-TE MT-TF MT-TH MT-TL1 MT-TL2 MT-TQ MT-TS1 MT-TS2 MT-TT MT-TV MT-TW MTFMT NAGLU NDP
NDUFA1 NDUFA6 NEFH NEK1 NOTCH2NLC NOTCH3 NPC1 NPC2 NR3C1 NR4A2 OPA1 OPTN PARK7 PDHA1 PFN1 PINK1 PLAU PLEKHG4 PMPCA PNPLA6 PODXL POLG PPIB PPP2R2B PPT1
PRDX1 PRICKLE1 PRKAR1B PRKN PRPH PRRT2 PSEN2 PTS QDPR RAB27A RAB39B RBM28 RHOBTB2 RNASEH1 RNF216 RNU4ATAC RRM2B RTN4R SCARB2 SDHA SDHAF1 SDHB SDHD SERPINI1 SLC13A3
SLC1A3 SLC2A1 SLC39A14 SNCAIP SNCB SOD1 SORL1 SPAST STARD7 SUMF1 SYN2 TAF15 TARDBP TIA1 TIMMDC1 TINF2 TOMM40 TP53 TREX1 TRPM7 TTR TUBA4A TUBB4A TWNK TYMP
TYROBP UBQLN2 UCHL1 UNC13A USP48 USP8 VAPB WFS1 ZFYVE26

Phenotype: Mental deterioration
Loss of previously present mental abilities, generally in adults.
Identifier: HP:0001268
Synonyms: Cognitive decline; Cognitive decline, progressive; Intellectual deterioration; Progressive cognitive decline
Parent terms: is a Cognitive impairment
Child terms with annotated genes: Dementia (225); Motor deterioration (21); Progressive neurologic deterioration (75); Psychomotor deterioration (20); Social and occupational deterioration (13)
